Relations of Saccharomyces cerevisiae CCT7 in curated interaction databases, through Pathway Commons

CCT7 interacts with CCL1 (IntAct) [PMID 19536198]; CCT2 (IntAct/BioGRID) [PMID 16429126, 21701561]; CCT3 (IntAct/BioGRID) [PMID 16762366, 18511909, 20600117, 21701561, 27775711]; CCT4 (IntAct/BioGRID) [PMID 16429126, 21701561]; CCT5 (IntAct) [PMID 16429126, 21701561]; CCT6 (IntAct/BioGRID) [PMID 16429126, 21701561]; CCT8 (IntAct) [PMID 16429126, 21701561]; CDC20 (IntAct/BioGRID) [PMID 11805837, 14660704]; CDH1 (IntAct/BioGRID) [PMID 11805837, 22189709]; DPH6 (IntAct) [PMID 19536198]; EDC3 (IntAct) [PMID 19536198]; HGH1 (IntAct) [PMID 16429126]; NAB2 (BioGRID) [PMID 19840948]; NOP2 (IntAct) [PMID 11805837]; ORC5 (IntAct) [PMID 19536198]; PAN3 (IntAct) [PMID 19536198]; PEX7 (IntAct) [PMID 11805837]; PLP2 (IntAct/BioGRID) [PMID 16429126, 21701561]; PWP1 (IntAct) [PMID 11805837]; RNR4 (IntAct) [PMID 19536198]; RPN1 (BioGRID) [PMID 18757749]; SGF29 (BioGRID) [PMID 24307402]; SPP1 (IntAct) [PMID 19536198]; SSA1 (IntAct) [PMID 23217712]; SSA2 (IntAct) [PMID 16429126].
CCT7 interacts with TAF5 (IntAct/BioGRID) [PMID 11805837, 21734642]; TCP1 (IntAct) [PMID 21701561]; TOM1 (BioGRID) [PMID 27552055]; UBR1 (IntAct) [PMID 19536198].
CCT7 is in a complex with CCT2 (IntAct) [PMID 14681455]; CCT3 (IntAct) [PMID 14681455]; CCT4 (IntAct) [PMID 14681455]; CCT5 (IntAct) [PMID 14681455]; CCT6 (IntAct) [PMID 14681455]; CCT8 (IntAct) [PMID 14681455]; TCP1 (IntAct) [PMID 14681455].